# Seckel syndrome 7

Organism: Caenorhabditis elegans
Source: Alliance of Genome Resources disease annotations
Evidence codes: IEA electronic annotation

A Seckel syndrome that has material basis in compound heterozygous mutation in the NIN gene on chromosome 14q22.

Associated genes (1):
- noca-2 (EF-hand domain-containing protein): implicated via orthology, IEA based on NIN (Hsa)

Identifier: DOID:0070011
Synonyms: NIN-RELATED CONDITION; SCKL7
Parent terms: is a Seckel syndrome
